Organism: Homo sapiens
Source: miEAA, miRBase Seed family mature

microRNAs (2):
hsa-miR-4436a, hsa-miR-5000-3p

microRNA set: CAGGACA
